Organism: Homo sapiens
Source: Enrichr library Rare Diseases AutoRIF ARCHS4 Predictions
Set type: genes associated with a disease
Resource: https://amp.pharm.mssm.edu/geneshot/

Genes (200):
AKT1, NUCB1, CPSF7, STRN4, PPP1R9B, ANKRD52, KIF1C, MLLT1, POLR2A, ILF3, ZC3H7B, MPRIP, RAD23B, SENP3, TLN1, ISY1-RAB43, SCRIB, TRIP12, GNAI2, SMG5, KLF16, MYH9, FLNA, KDM3B, CLPTM1,
CAPNS1, BLTP2, UBR4, SRCAP, DCAF15, CDC42BPB, SRRM2, MAPKAP1, BTBD2, GNB2, KMT2B, SP1, MYO9B, TCF20, MOGS, SEPTIN9, PPP6R1, INPPL1, SKI, PRPF8, PPP1R12C, HNRNPUL1, DAG1, XAB2, ABL1,
RAVER1, GCN1, ATN1, UBTF, DNM2, NELFB, CLCN7, BAG6, TAOK2, ZNF592, TRIM28, SELENON, ZDHHC5, U2AF2, SH3BP5L, MFN2, PICALM, EIF3B, ACTN4, CIC, EHBP1L1, MAPKAPK2, SART1, ERF, CARM1,
FLII, HUWE1, RAPGEF1, SEC61A1, TAF15, ILRUN, CHERP, GBF1, PRKCSH, HIRA, SEC16A, HNRNPL, OGFR, SBF1, GATAD2A, HTT, CENPB, MAML1, INTS1, HDLBP, UPF1, POM121, ACIN1, GPR107, GANAB,
ATP2A2, SUPT6H, DENND5A, HCFC1, SRF, SMARCD1, HNRNPUL2, PRRC2B, PHRF1, FSCN1, AP3D1, EIF4G1, KDM5C, NFE2L1, CHD4, SNRNP70, CLUH, ARHGEF11, BCL9L, CSNK1G2, USF2, TBC1D9B, FBRS, SLC4A2, IGF2R,
PCNX3, TMEM259, KHSRP, WDR1, DHX38, WDTC1, LAMP1, CNOT12, ATXN7L3, NEURL4, GNB1, LMNB2, TMEM63B, GRINA, SBNO2, DLST, ABCC1, LASP1, SIN3B, NOTCH2, ARHGEF2, PTPN23, LRP10, FAM168B, ZNF710,
REXO1, ARHGAP35, YKT6, FBXL19, NACC1, MGRN1, DVL3, TRAPPC10, CMTR1, PRRC2A, SDF4, PTBP1, USP19, SCAF1, SLC12A4, ATXN2L, CNOT3, PNPLA6, NDST1, APH1A, STK40, ZNF865, NOP9, SYMPK, RAB35,
STRN, PBX2, CHPF2, EEF2, PACSIN2, CCAR2, ZNF316, SZRD1, PRR12, PRKACA, TMEM127, NCOR2, ANAPC2, TTYH3, TRAF7, TRRAP, CHMP4B, GAK, SREBF2, MGAT1, SF1, MINK1, PLEKHM2, GTF3C1, TFE3

Set: Noonan syndrome PTPN11
